Organism: Homo sapiens
Source: Enrichr library Rummagene signatures
Set type: gene sets mined from supplementary tables of open-access papers
Resource: https://rummagene.com/

Labelled down (76):
ADGRA3 ADGRG6 ADRB1 BIRC7 CCDC42 CCDC74A CCDC74B CCNB3 CD207 CDH2 CDNF CNTNAP2 CNTNAP3 CNTNAP3B CNTNAP3C COL15A1 CYP2C18 CYP2C19 CYP2C9 DAAM2 DDAH1 DENND2B DMD EFNA1 EML6
EPHX4 ERICH3 FAT4 FMN1 FOXJ1 GAS1 GJA3 GLI3 GPR176 GRIP1 GSDMA KLRC2 KLRC4 LAIR1 LAIR2 LCN10 LRRC7 MYCN MYH15 NETO1 NINL NPAS2 NRCAM NUAK1 PCDHGA7
PHF24 PLEKHH2 PLPP2 PLPP3 PRICKLE2 RANBP2 RASSF6 RHPN2 RHPN2P1 RND2 RNF182 SCGB3A1 SDR16C5 SERF1A SERF1B SLC44A5 SPP1 SYT1 TIMP3 TMTC1 TNFRSF19 VSTM2B XCR1 XKRX YY2
ZMAT4

Gene set: PMC8493863-JEM 20210915 DataS1.xlsx-DOWN FILT ClinicalTB Vs Ctrl-Symbol
Study: PMC8493863
